# circadian temperature homeostasis (GO:0060086)

Organism: Homo sapiens
Source: miEAA, GO Annotations indirect mature

microRNAs (26):
- hsa-miR-124-3p
- hsa-miR-1468-3p
- hsa-miR-181a-5p
- hsa-miR-183-5p
- hsa-miR-191-5p
- hsa-miR-192-5p
- hsa-miR-19a-3p
- hsa-miR-19b-3p
- hsa-miR-215-5p
- hsa-miR-26b-5p
- hsa-miR-3150a-5p
- hsa-miR-3150b-5p
- hsa-miR-3160-5p
- hsa-miR-335-5p
- hsa-miR-377-3p
- hsa-miR-4775
- hsa-miR-487a-3p
- hsa-miR-503-5p
- hsa-miR-548aj-5p
- hsa-miR-548aw
- hsa-miR-548f-5p
- hsa-miR-548g-5p
- hsa-miR-548x-5p
- hsa-miR-552-5p
- hsa-miR-576-3p
- hsa-miR-590-3p
